Organism: Xenopus tropicalis
Source: Gene Ontology annotations
Aspect: molecular function
Evidence codes: IBA biological aspect of ancestor

Genes annotated directly (3):
- slc13a5 (solute carrier family 13 member 5): enables, IBA
- slc13a2 (solute carrier family 13 member 2): enables, IBA
- slc13a3 (solute carrier family 13 (sodium-dependent dicarboxylate transporter), member 3): enables, IBA

Further genes annotated to more specific terms (7):
LOC100496215 LOC100496635 slc1a1 slc1a2 slc1a3 slc1a6 slc1a7

GO term: sodium:dicarboxylate symporter activity
Enables the transfer of a solute or solutes from one side of a membrane to the other according to the reaction: dicarboxylate(out) + Na+(out) = dicarboxylate(in) + Na+(in).
Identifier: GO:0017153
Parent terms: is a dicarboxylic acid transmembrane transporter activity; is a organic acid:sodium symporter activity
Child terms with annotated genes: glutamate:sodium symporter activity (7)
